ZSCAN12 (zinc finger and SCAN domain containing 12)
Homo sapiens, ChEA3, Enrichr query co-occurrence library

Content: the 300 genes that most often appear with the factor in gene lists submitted for enrichment analysis

Co-occurring genes (299):
EGR1, NCOA3, BHLHE40, DDIT4, LRIG1, POLR1B, PDPK1, FEM1C, AURKB, VSIG2, COLEC11, TSC22D3, CHD6, DUSP12, IRS2, HECA, HOOK1, ZFP36L1, TXNIP, KLF6, NR1D2, HOOK2, EFNA2, DDR2, JUN,
PITRM1, SLC7A11, ATF3, GDF15, FOS, PTP4A3, DMTF1, MELTF, FZD9, SGK3, PXDN, ZKSCAN8, POLR1G, ZNF292, CELSR1, GADD45B, CTDSP2, TINAGL1, CITED2, PLPPR3, ID3, SOCS2, KLHL24, TRAF3, ZNF260,
DLEC1, ARID5B, RHOB, LCOR, SGK1, TCF7L2, POPDC1, BCLAF1, ARRDC3, ARL4C, PHLDA1, B3GNT2, LPIN1, SLC38A2, BCL6, ERRFI1, TNFAIP3, GATD3, FANCA, EPRS1, RORA, DUSP6, JUNB, GADD45A, ZFP30,
MEF2C, TGIF1, PGF, CDKN1A, HHAT, PRNP, TFAM, IVNS1ABP, UGCG, CCND2, CHEK2, PIK3R1, ZKSCAN3, KLF10, KLF12, BTG2, NIBAN1, GRB10, TSC22D1, MYC, ID1, ZFHX3, IER3, SLC19A2, SOCS3,
SERPINB8, NFIB, SP4, IL6ST, GNPDA1, SMAD7, PPP1R15A, ZZZ3, NFYB, KLF4, LONP1, KLF7, IRS1, ABCA1, INSIG1, CADPS2, VEGFA, KLF9, TRIB3, ENC1, ABCB1, PKN1, OSER1, BRIP1, ATF4,
SLC38A1, PCDHB16, HSF2, PLK2, DNPEP, PFKFB3, ATM, DPYSL2, KRR1, SLC1A4, PGAP3, NR4A2, SKIL, RFX7, NFIL3, ADAMTS1, ID2, LGALSL, SNX10, ZEB1, PRKCSH, TOB1, ATXN1, PSAT1, FLNB,
PIGU, IKZF2, BRCA2, NRP1, TAF1D, REV3L, IFRD1, MTHFD2, FADS1, NFKBIZ, FKBP5, TIA1, TET1, SOAT2, VLDLR, CISD2, DHX8, BMAL1, ZFP36, RREB1, THUMPD1, LONRF1, SMIM29, CCN2, CHAC1,
CACNA1A, ARRDC4, CCND1, CHD9, SOX4, NR3C1, SMAD3, NEURL1, ABLIM1, HNRNPU, KLF3, BCL11A, ETAA1, NRIP1, CREM, IFIT3, BCL2, MAFB, PDE4B, RBAK, BTG1, ITM2C, NR4A1, POU2F1, E2F5,
FBF1, MSMO1, TRIB1, CCNG2, ZFP14, ALKBH8, HIVEP2, ZFP36L2, FOXN2, STAT1, NOCT, YPEL2, SMC2, MLF2, PRDM1, GADD45G, SATB1, SLC25A25, GOLPH3L, FOSL2, ASNS, CLK4, CDC42EP3, BCL2L11, ELOVL6,
NFIA, HMGB2, DDIT3, HIVEP1, TRIM2, SPAST, NEDD4L, DST, RND3, SSX2IP, MRPS12, BIRC3, AHR, G2E3, BRD2, INSL6, JAG1, NEK1, MRPS7, INTS6, MSH6, CD74, DCLRE1A, NREP, AKT3,
PARD6B, EFNA1, IER2, PATZ1, HSP90AA1, ZKSCAN4, MATR3, GRPEL2, ZC3H12C, BARD1, CCNT2, ZEB2, RERE, MKI67, F2R, MBNL2, NAP1L1, CHD7, HERPUD1, ZBTB38, LGALS12, MAP2K6, GLI3, PDE4D, JMY,
HMGCS1, ZNF184, DHX15, ZNF436, TRIM24, WEE1, PHIP, BIRC5, RGS2, PTGS2, GPD2, GBP2, ZFP37, TES, SLC7A5, WSB1, FDFT1, TFRC, AHNAK, FMO4, NT5E, AKAP12, SREBF1, CDC6
